# calcium- and calmodulin-responsive adenylate cyclase activity

Organism: Homo sapiens
Source: Gene Ontology annotations
Aspect: molecular function
Evidence codes: ISS sequence or structural similarity; NAS non-traceable author statement; TAS traceable author statement

Catalysis of the reaction: ATP = 3',5'-cyclic AMP + diphosphate, stimulated by calcium-bound calmodulin.

Genes annotated directly (2):
- ADCY1 (adenylate cyclase 1): enables, NAS PMID:8314585; ISS
- ADCY8 (adenylate cyclase 8): enables, TAS PMID:8163524; ISS

Identifier: GO:0008294
Synonyms: calcium- and calmodulin-responsive adenylyl cyclase activity; calcium/calmodulin-responsive adenylate cyclase activity
Parent terms: is a adenylate cyclase activity
